Gene set: choroid plexus
Species: Homo sapiens
Database: Harmonizome dataset TISSUES Curated Tissue Protein Expression Evidence Scores
Description: The choroid plexus is tissue located in the spaces inside the brain called ventricles. The choroid plexus makes the fluid that fills the ventricles and surrounds the brain and spinal cord. (BRENDA Tissue and Enzyme Source Ontology, BTO_0000258)
Set type: tissue
Association: protein-tissue associations by integrating evidence from manual literature curation
Measurement: association by literature curation

Genes (47):
- A1BG (alpha-1-B glycoprotein)
- AFM (afamin)
- AHSG (alpha 2-HS glycoprotein)
- APLP1 (amyloid beta precursor like protein 1)
- APOC3 (apolipoprotein C3)
- APOD (apolipoprotein D)
- APOE (apolipoprotein E)
- APOH (apolipoprotein H)
- APP (amyloid beta precursor protein)
- BCAN (brevican)
- C4A (complement C4A (Chido/Rodgers blood group))
- C4B (complement C4B (Chido/Rodgers blood group))
- CD14 (CD14 molecule)
- CFH (complement factor H)
- CFI (complement factor I)
- CHGA (chromogranin A)
- CLU (clusterin)
- CP (ceruloplasmin)
- CST3 (cystatin C)
- CX3CL1 (C-X3-C motif chemokine ligand 1)
- DAG1 (dystroglycan 1)
- DKK3 (dickkopf Wnt signaling pathway inhibitor 3)
- F2 (coagulation factor II, thrombin)
- HP (haptoglobin)
- HPX (hemopexin)
- IGF2 (insulin like growth factor 2)
- IGFBP2 (insulin like growth factor binding protein 2)
- IGFBP3 (insulin like growth factor binding protein 3)
- IGFBP6 (insulin like growth factor binding protein 6)
- IGHA1 (immunoglobulin heavy constant alpha 1)
- KNG1 (kininogen 1)
- LRG1 (leucine rich alpha-2-glycoprotein 1)
- OGN (osteoglycin)
- ORM1 (orosomucoid 1)
- ORM2 (orosomucoid 2)
- PCSK1N (proprotein convertase subtilisin/kexin type 1 inhibitor)
- PTGDS (prostaglandin D2 synthase)
- SERPINA1 (serpin family A member 1)
- SERPINA7 (serpin family A member 7)
- SERPINC1 (serpin family C member 1)
- SERPINF1 (serpin family F member 1)
- SERPING1 (serpin family G member 1)
- SEZ6L2 (seizure related 6 homolog like 2)
- SPARCL1 (SPARC like 1)
- TF (transferrin)
- TNR (tenascin R)
- TTR (transthyretin)
